Periodontal Diseases
Homo sapiens, miEAA, MNDR precursor

microRNAs (12):
- hsa-mir-1184-1
- hsa-mir-124-2
- hsa-mir-124-3
- hsa-mir-151a
- hsa-mir-1972-1
- hsa-mir-203a
- hsa-mir-371a
- hsa-mir-451a
- hsa-mir-486-1
- hsa-mir-509-1
- hsa-mir-663a
- hsa-mir-664a
